# mitotic G2/M transition checkpoint (GO:0044818)

Organism: Caenorhabditis elegans
Source: WormEnrichr library Coexpression Predicted GO Biological Process 2018
Set type: genes predicted for the term from their co-expression with genes already linked to it

Genes (129):
- abi-1 (SH3 domain-containing protein)
- ani-1 (Anillin-like protein 1)
- apc-1 (Anaphase-promoting complex subunit 1)
- aptf-3 (Transcription factor AP-2 C-terminal domain-containing protein)
- ari-1.4 (Ariadne domain-containing protein;RBR-type E3 ubiquitin transferase)
- asfl-1 (putative histone chaperone asf-1-like protein)
- aspm-1 (Calponin-homology (CH) domain-containing protein)
- C17G10.1 (uS12 prolyl 3-hydroxylase)
- cas-2 (C-CAP/cofactor C-like domain-containing protein)
- cdc-25.1 (M-phase inducer phosphatase cdc-25.1)
- ced-3 (Cell death protein 3 subunit p17)
- cep-1 (Transcription factor cep-1)
- cgh-1 (ATP-dependent RNA helicase cgh-1)
- cku-70 (Ku domain-containing protein)
- clk-2 (Telomere length regulation protein clk-2)
- coh-4 (Rad21/Rec8-like protein C-terminal eukaryotic domain-containing protein)
- cpb-3 (Cytoplasmic polyadenylation element-binding protein 3)
- cpg-1 (Chondroitin proteoglycan 1)
- ctf-4 (WDHD1/CFT4 second beta-propeller domain-containing protein)
- cye-1 (G1/S-specific cyclin-E)
- cyp-31A2 (CYtochrome P450 family)
- cyp-31A3 (CYtochrome P450 family)
- czw-1 (Centromere/kinetochore protein zw10 homolog)
- dna-2 (DNA replication ATP-dependent helicase/nuclease DNA2)
- drp-1 (Dynamin-1-like protein drp-1)
- drsh-1 (Ribonuclease 3)
- dscc-1 (Sister chromatid cohesion protein DCC1)
- ect-2 (Protein ECT2)
- elli-1 (Enlarged germline granules protein 1)
- eri-1 (3'-5' exonuclease eri-1)
- F25G6.9 (Signal recognition particle 14 kDa protein)
- F52B5.2 (Protein kinase domain-containing protein)
- F56D2.2 (RBR-type E3 ubiquitin transferase)
- gla-3 (C3H1-type domain-containing protein)
- gld-3 (Defective in germ line development protein 3)
- glp-1 (glp-1/Notch intracellular domain)
- gon-14 (HAT C-terminal dimerization domain-containing protein)
- gon-4 (GON-4-like protein)
- gpd-1 (Glyceraldehyde-3-phosphate dehydrogenase 1)
- hcp-1 (HoloCentric chromosome binding Protein)
- hcp-4 (HoloCentric chromosome binding Protein)
- him-1 (Structural maintenance of chromosomes protein 1)
- him-17 (High Incidence of Males (increased X chromosome loss))
- hira-1 (Protein HIRA;Protein HIRA-like C-terminal domain-containing protein)
- hop-1 (Presenilin hop-1)
- hrde-1 (Argonaute protein hrde-1)
- hsr-9 (Protein hsr-9)
- htp-3 (HORMA domain-containing protein)
- icp-1 (Inner centromere protein ARK-binding domain-containing protein)
- ifet-1 (Translational repressor ifet-1)
- ima-1 (Importin subunit alpha-1)
- ima-2 (Importin subunit alpha-2)
- inx-22 (Innexin)
- isw-1 (Chromatin-remodeling complex ATPase chain isw-1)
- K12D12.5 (RNase H domain-containing protein)
- klp-19 (Kinesin-like protein klp-19)
- lex-1 (Tat-binding homolog 7)
- marc-3 (E3 ubiquitin-protein ligase marc-3)
- mcm-10 (Protein MCM10 homolog)
- mcm-4 (DNA replication licensing factor mcm-4)
- meg-1 (Protein meg-1)
- meg-2 (Protein meg-2)
- meg-4 (J domain-containing protein)
- mex-1 (C3H1-type domain-containing protein)
- mex-5 (Zinc finger protein mex-5)
- mex-6 (Zinc finger protein mex-6)
- mre-11 (Double-strand break repair protein mre-11)
- msh-2 (DNA mismatch repair proteins mutS family domain-containing protein)
- msh-6 (DNA mismatch repair protein)
- mut-14 (RNA helicase)
- mut-7 (Exonuclease mut-7)
- nasp-2 (Tetratricopeptide SHNi-TPR domain-containing protein)
- nmy-2 (Myosin-11)
- nop-1 (Pseudocleavage protein nop-1)
- nos-1 (Nanos-type domain-containing protein)
- npp-10 (Nuclear pore complex protein Nup98)
- npp-14 (Nuclear pore complex protein 14)
- npp-15 (Nuclear pore complex protein 15)
- npp-6 (NUP160 middle TPR domain-containing protein)
- ntl-2.2 (NOT2/NOT3/NOT5 C-terminal domain-containing protein)
- orc-1 (Origin recognition complex subunit 1)
- pash-1 (DRBM domain-containing protein)
- pgap-1 (GPI inositol-deacylase)
- plk-1 (Serine/threonine-protein kinase plk-1)
- pold-1 (DNA polymerase delta catalytic subunit)
- pole-1 (DNA polymerase epsilon catalytic subunit)
- puf-3 (PUM-HD domain-containing protein)
- puf-5 (Pumilio domain-containing protein 5)
- puf-6 (Pumilio domain-containing protein 6)
- puf-8 (PUM-HD domain-containing protein)
- rad-51 (DNA repair protein RAD51 homolog)
- rcor-1 (REST corepressor rcor-1)
- rga-3 (Rho-GAP domain-containing protein)
- rme-2 (EGF-like domain-containing protein)
- rnp-8 (RRM domain-containing protein)
- rnr-1 (Ribonucleoside-diphosphate reductase large subunit)
- rod-1 (Kinetochore-associated protein rod-1)
- rtel-1 (Regulator of telomere elongation helicase 1 homolog)
- scc-1 (Sister chromatid cohesion protein 1)
- sep-1 (Separin homolog sep-1)
- sin-3 (Paired amphipathic helix protein sin-3)
- slx-1 (Structure-specific endonuclease subunit SLX1 homolog)
- smgl-2 (ATP-dependent RNA helicase DHX34)
- snpc-1.2 (SNAPc (Small Nuclear RNA Activating Complex) homolog)
- spd-2 (Spindle-defective protein 2)
- spd-5 (Spindle-defective protein 5)
- spn-4 (RRM domain-containing protein)
- spt-16 (FACT complex subunit spt-16)
- sqv-5 (Chondroitin sulfate synthase sqv-5;Hexosyltransferase)
- srgp-1 (Rho-GAP domain-containing protein)
- such-1 (Suppressor of spindle checkpoint defect 1)
- sun-1 (Sun domain-containing protein 1)
- T16G12.6 (Exportin-T)
- tbc-2 (PH domain-containing protein)
- tbcd-1 (Tubulin-specific chaperone D)
- tdpt-1 (5'-tyrosyl-DNA phosphodiesterase)
- tim-1 (Protein timeless homolog)
- ubq-1 (Ubiquitin-related)
- ufd-3 (PUL domain-containing protein;Ubiquitin fusion degradation protein 3 homolog)
- usip-1 (U6 snRNA-specific terminal uridylyltransferase)
- usp28 (USP domain-containing protein;putative ubiquitin carboxyl-terminal hydrolase K02C4.3)
- wee-1.3 (Membrane-associated tyrosine- and threonine-specific cdc2-inhibitory kinase wee-1.3)
- wrn-1 (ATP-dependent helicase wrn-1)
- xpf-1 (DNA repair endonuclease XPF)
- zif-1 (Zinc finger-interacting factor 1)
- zipt-7.1 (Zinc transporter zipt-7.1)
- ZK973.1 (S1 motif domain-containing protein)
- zwl-1 (Protein zwilch homolog)
- zyg-9 (Zygote defective protein 9)
